lissencephaly
Homo sapiens, Harmonizome dataset DISEASES Text-mining Gene-Disease Association Evidence Scores

A congenital nervous system abnormality characterized by the absence of folds in the cerebral cortex and caused_by defective neuronal migration during the 12th to 24th weeks of gestation. (Human Disease Ontology, DOID_0050453)

Set type: disease
Association: gene-disease associations from automated text-mining of biomedical literature
Measurement: association by text-mining

Genes (185):
PAFAH1B1, DCX, ARX, RELN, NDEL1, TUBA1A, YWHAE, FKTN, TUBB2B, NUDC, POMGNT1, PLA2G7, NDE1, POMT1, DCLK1, DAG1, DCTN1, VLDLR, POMT2, RMND5A, ADGRG1, FKRP, DISC1, MKLN1, ARMC8,
EMX2, FLNA, TRARG1, CRK, CDK5, RXYLT1, DCLK2, TUBA8, PAFAH1B3, NUDCD2, PAFAH1B2, TBCB, PPP1R9B, MAP4, BICD2, ZWILCH, LRP8, MAP2, NFASC, DCDC1, MGAT4C, WDR62, ARFGEF2, SRPX2, PVALB,
SMG6, DYNC1H1, LAMA2, KIF5A, SNTG2, DNAH12, DNAH14, HMGN3, ZW10, MAPRE3, CLIP1, RASGEF1B, PLPP1, TBR1, DSCAM, BRWD1, CRPPA, MCPH1, SPATA13, LMNB2, CAMK2B, TUBG1, SLC12A5, MC1R, RANBP9,
KLHL2, TSC2, PCLAF, DNAH9, HIC1, BICD1, MAPT, GMPPB, ARPC3, LMO1, POLA1, CAPN7, DPM3, CALB2, STXBP1, DNAH5, D2HGDH, IPO13, OTP, DLX5, MYT1L, ZIC2, DCTN2, NUDT9, JPT2,
CAMK2G, APLP1, LAMB2, MAPRE1, LMO3, WNT8B, KIFBP, SUN1, PASK, EMX1, MLST8, DPH1, KCNV2, APLP2, PTER, RGPD3, EML1, MNX1, CPAP, L1CAM, NEXN, SHOX2, OTX1, ZIC3, ZIC1,
TUBB2A, CTBP2, RAB3GAP1, CDK5RAP2, FBP1, APPL1, CAST, LAMC1, TBCA, LMNB1, SIM1, ASCL1, EFNB3, GRB2, HDLBP, PHLDA1, MYH2, STK39, KIF1A, F13B, MT-ATP8, RANBP2, RICTOR, SLC25A19, STIL,
CTBP1, PQBP1, KDM5C, AHSG, SLC6A8, USP9X, OPHN1, HNRNPU, POU3F2, SATB2, ATOH1, BCL11B, DLG3, RPS6KA3, CENPF, TLE1, CSNK2A1, PTAFR, PCNT, NES, SOX1, RAC3, SGCE, RFC2, RAC1,
IQGAP1, NKX2-2, LAMC3, ASPM, SLC16A2, CALM3, CALM2, ITGA3, RIPK4, CALM1
